GO term: postsynaptic early endosome
Species: Macaca mulatta
Database: Gene Ontology annotations
Description: An early endosome of the postsynapse. It acts as the major sorting station on the endocytic pathway, targeting neurotransmitter receptors for degregation or recycling.
Identifier: GO:0098842
Parent terms: is a early endosome; is a postsynaptic endosome
Child terms with annotated genes: postsynaptic early endosome membrane (1)
Aspect: cellular component
Evidence codes: IEA electronic annotation

Genes annotated directly: is active in, IEA (4):
- EEA1 (early endosome antigen 1)
- SNX27 (sorting nexin 27)
- VPS26B (VPS26, retromer complex component B)
- SNX6 (sorting nexin 6)

Further genes annotated to more specific terms (1):
- GRIPAP1 (GRIP1 associated protein 1)
